Organism: Homo sapiens
Source: MSigDB 2026.2.Hs, Human Phenotype Ontology

Members (19):
- KBTBD13 (kelch repeat and BTB domain containing 13)
- VCP (valosin containing protein)
- SELENON (selenoprotein N)
- TPM2 (tropomyosin 2)
- CRPPA (CDP-L-ribitol pyrophosphorylase A)
- DOK7 (docking protein 7)
- HSPB8 (heat shock protein family B (small) member 8)
- MYOT (myotilin)
- PYROXD1 (pyridine nucleotide-disulphide oxidoreductase domain 1)
- MYPN (myopalladin)
- KLHL41 (kelch like family member 41)
- NEB (nebulin)
- TTN (titin)
- MYH7 (myosin heavy chain 7)
- ACTN2 (actinin alpha 2)
- MAP3K20 (mitogen-activated protein kinase kinase kinase 20)
- TPM3 (tropomyosin 3)
- SBF2 (SET binding factor 2)
- ACTA1 (actin alpha 1, skeletal muscle)

Gene list: HP_REDUCED_VITAL_CAPACITY
Reduced vital capacity. An abnormal reduction on the vital capacity, which is defined as the total lung capacity (volume of air in the lungs at maximal inflation) less the residual volume (i.e., volume of air in the lungs following maximal exhalation) of the lung. [https://orcid.org/0000-0002-0736-9199]
Exact source: HP:0002792
